Organism: Macaca mulatta
Source: Gene Ontology annotations
Aspect: biological process
Evidence codes: IEA electronic annotation

Genes annotated directly (2):
- ARG2 (arginase 2): involved in, IEA
- ST3GAL1 (ST3 beta-galactoside alpha-2,3-sialyltransferase 1): involved in, IEA

GO term: negative regulation of activated CD8-positive, alpha-beta T cell apoptotic process
Any process that stops, prevents or reduces the frequency, rate or extent of activated CD8-positive, alpha-beta T cell apoptotic process.
Identifier: GO:1905403
Synonyms: down regulation of activated CD8-positive, alpha-beta T cell apoptotic process; down regulation of activated CD8-positive, alpha-beta T lymphocyte apoptotic process; down regulation of activated CD8-positive, alpha-beta T-cell apoptotic process; down regulation of activated CD8-positive, alpha-beta T-lymphocyte apoptotic process; down-regulation of activated CD8-positive, alpha-beta T cell apoptotic process; down-regulation of activated CD8-positive, alpha-beta T lymphocyte apoptotic process
Parent terms: is a negative regulation of T cell apoptotic process; is a regulation of activated CD8-positive, alpha-beta T cell apoptotic process
Regulates: negatively regulates activated CD8-positive, alpha-beta T cell apoptotic process
